transcription export complex 2
Homo sapiens, Harmonizome dataset COMPARTMENTS Text-mining Protein Localization Evidence Scores

A protein complex that couples SAGA-dependent gene expression to mRNA export at the inner side of the nuclear pore complex (NPC). The TREX-2 complex is tethered to the inner side of the NPC via the nucleoporins Nup1 and Nup60; in S. cerevisiae it contains Sac3p, Thp1p, Sus1p and Cdc31p. (Gene Ontology, GO_0070390)

Set type: cellular component
Association: protein-cellular component associations from automated text-mining of biomedical literature
Measurement: association by text-mining

Genes (16):
TREX2, PCID2, ENY2, MCM3AP, RAE1, BRCA2, RNASEH1, NXF1, CETN2, NUP153, UBC, MCM3, RPS27A, UBB, LGALS1, H2AX
